Organism: Canis lupus familiaris
Source: Gene Ontology annotations
Aspect: molecular function
Evidence codes: IBA biological aspect of ancestor; IEA electronic annotation

Genes annotated directly (1):
- MGMT (O-6-methylguanine-DNA methyltransferase): enables, IEA; IBA

GO term: methylated-DNA-[protein]-cysteine S-methyltransferase activity
Catalysis of the reaction: DNA (containing 6-O-methylguanine) + (protein)-L-cysteine = DNA (without 6-O-methylguanine) + protein S-methyl-L-cysteine.
Identifier: GO:0003908
Synonyms: DNA-6-O-methylguanine:[protein]-L-cysteine S-methyltransferase activity; MGMT
Parent terms: is a S-methyltransferase activity; is a protein methyltransferase activity
